# Cowpox virus CPXV211 protein (gene: CPXV211 CDS)

Organism: Homo sapiens
Source: Enrichr library Virus-Host PPI P-HIPSTer 2020
Set type: human proteins that interact, or are predicted to interact, with a virus or viral protein
Resource: http://phipster.org/

Genes (391):
UBD, ANKRD46, STAT1, ANKRA2, TUBB8, PHKG1, CLIP3, RAI14, ANKRD22, ESR1, PPP1R16A, ASZ1, ACAP3, ANKMY2, SOWAHC, MIB2, CTTNBP2, CDK11A, MIB1, GLS, FEM1B, RFXANK, RAG1, NOTCH1, PRKG2,
ANKRD2, NFKBIA, TNKS2, Q5T2P9, PEX10, AGAP7P, ANKRD50, ANKRD16, MAPK1, BCL3, NOTCH3, POTEH, SRC, CTNNB1, TRPC7, CASKIN2, CDK4, ACAP1, NFKBIB, CHUK, ANKRD45, ANKFY1, TUBA3C, CDK6, DGKI,
ANKRD63, EHMT2, LIMS2, A8MYG8, GABPB1, ANKRD26, EP300, ASPG, ANKRD20A3P, ANKRD52, YWHAZ, GPANK1, FEM1C, NFKBIZ, ANKRD36B, TRPC1, PSMD10, AKT1, ANKRD35, SPIC, GRK5, EZR, ANKRD42, CAMTA2, UBC,
TANC2, NFKBIL1, TNKS, RPS3, ANKRD7, ACBD6, ANKLE2, CASP1, STK4, PRKY, PPP1R13B, POTEI, KIDINS220, ATM, CASP14, MYO16, ANKK1, FANK1, TRPC4, IKBKB, ANKRD55, KANK2, TRPA1, GSK3B, ASB13,
NLK, ANKRD62, ANKRD34B, GABPA, AGAP2, ILK, TUBA4A, CDKL3, ANKMY1, MARK3, POTEE, TP53, ANKRD10, ANKRD6, SLF1, TUBB2A, CSNK1A1, PPP1R16B, SOWAHB, ANKRD65, PRKCH, OSBPL1A, CASP10, ANKRD34C, WTIP,
ZDHHC13, RB1, ANKRD17, CASKIN1, AGAP5, YWHAE, TUBA1C, MTPN, Q5SRD3, BCORL1, ABTB1, RBBP6, MAPK14, ANKRD18B, TRPC6, TANC1, YWHAQ, ETV5, BCOR, DZANK1, NFKBID, CDK2, POTEB2, SOWAHA, CDKN2B,
TUBA1A, MAST1, CASP9, ANKHD1, A8MQB9, AURKA, ASB3, ASB6, POTEG, ELK3, PAK2, ANKRD33, HSPA4, TONSL, IBTK, ESPN, KANK4, ANKRD30BL, CCDC87, CDKN2A, TUBA1B, ABTB2, ANKDD1A, PDPK2P, ANKRD37,
ZDHHC17, ANKRD66, ASB10, DAPK1, ANKRD13A, NRARP, ANKRD28, YWHAH, CASP3, TUBB, STK24, ASB14, TUBA3E, SHANK3, ANKRD31, HIPK4, MAPK3, TRPV6, ANKRD61, ANKRD13B, ASB8, TEX14, ANKRD36C, AGAP4, GLS2,
ANKRD24, TBCK, ASB16, ANKLE1, ANK3, PLK2, CLIP4, SNCAIP, ERBB3, ANKAR, MYO3B, ANKRD11, NOTCH4, LRRK2, TUBB4B, ASB9, ANKRD36, HECTD1, ANKRD19P, MAPK8, RELA, TUBB6, GRB2, POTEF, ANKDD1B,
OXSR1, ANK1, ANKRD1, PRKCQ, ASB15, PRKCA, CSNK2A1, ANKRD40, AGAP1, PPP1R27, ANK2, ERBB4, DAPK3, NEK3, ANKS1B, TRPC5, LHX8, CDKN2C, ASB4, CAMTA1, CASP4, RBPJ, TUBA8, HACE1, TP53BP2,
GRK1, STK25, DGKZ, NOTCH2, POTEB, ANKIB1, CDK20, BRCA1, MINK1, GIT2, LRRK1, ANKRD30A, MELK, ANKZF1, ACAP2, ANKRD34A, TRANK1, POTEM, UACA, ANKS4B, INVS, CASP5, ASB1, POTED, NFKB1,
NFKBIE, ANKRD49, ANKRD60, PRICKLE1, ANKRD44, ABTB3, ASAP1, CASP7, AKT3, PSMC1, ANKRD33B, TSSK4, EGFR, ANKRD9, ASAP3, CLPB, PHKG2, RNASEL, ANKRD20A8P, ANKS3, ASB11, PLK1, LIMD1, PRKCD, ANKRD29,
ANKRD13C, POTEA, PNCK, MAPK13, MAP4K1, FEM1A, HSPA5, POTEJ, ANKRD26P1, BARD1, TUBB2B, ANKRD53, ANKRD18A, PRKACB, CCDC144CP, MAPK7, ANKRD20A4P, USH1G, CDK11B, TUBB4A, ISL1, ASB5, ANKRD20A2P, PAK1, TRIM28,
SHANK1, PPP1R12C, PRKACG, CILK1, PLK3, PPP1R12B, PRKAA1, SQSTM1, RIPK4, ASB12, ASB7, NUDT12, ANKS6, TNNI3K, TUBA4B, PIK3AP1, PRKCI, ANKS1A, MAP3K4, PAK3, MPHOSPH8, ERBB2, ANKEF1, ASB2, CASP8,
CSNK1D, YWHAB, CASP2, TRPV5, ANKRD12, PSKH1, ESPNL, ANKRD30B, ASB18, CDK1, NUAK1, ETS2, PLA2G6, OSTF1, MAPK11, STAT3, SOWAHD, TRPV2, NFKB2, ANKRD39, YWHAG, PPP1R12A, PRKACA, AGAP11, CCDC144A,
EHMT1, BANK1, CDKN2D, KANK3, PRICKLE2, ANKRD54, ANKRD20A5P, GABPB2, ANKRD23, KANK1, ANKRD20A1, ANKFN1, POTEC, TSSK1B, ANKRD27, AGAP3
